Life stage: L3 larva Ce (part 2 of 2)
Species: Caenorhabditis elegans
Database: WormBase development annotations
Description: The third stage larva. At 25 Centigrade, it ranges 32.5-40 hours after fertilization, 18.5-26 hours after hatch.
Identifier: WBls:0000035
Parent terms: is a L3; part of larva Ce

Genes expressed at this stage, continued:
- nphp-4 (uncharacterized protein): WBPaper00025119
- npr-1: WBPaper00005512; WBPaper00042560
- npr-5: WBPaper00033064
- npr-9: WBPaper00031455
- nrx-1: WBPaper00037763
- nud-1: WBPaper00004895
- num-1: WBPaper00004638; WBPaper00005281
- odc-1: WBPaper00024333
- odd-1: WBPaper00006353; WBPaper00029055
- odd-2 (Protein odd-skipped-related 2): WBPaper00006353
- odr-10: WBPaper00046145
- oig-2: WBPaper00027076; WBPaper00038444
- osm-11: WBPaper00032102
- osm-5: WBPaper00004603
- osm-6: WBPaper00002980; WBPaper00029055
- osr-1: WBPaper00013472
- ost-1: WBPaper00001812; WBPaper00005281
- pad-2: WBPaper00024260
- pag-3 (Zinc finger protein GFI1 homolog pag-3): WBPaper00005229
- pak-1: WBPaper00003060; WBPaper00041589
- pam-1: WBPaper00006165
- pan-1: WBPaper00040830
- paqr-1: WBPaper00039827
- paqr-2: WBPaper00039827
- paqr-3 (Progestin and AdipoQ Receptor family): WBPaper00039827
- par-1 (Serine/threonine-protein kinase par-1): WBPaper00005653
- par-3: WBPaper00024262
- parn-1: WBPaper00049279
- pat-3: WBPaper00038447
- pat-4: WBPaper00005261
- pat-9 (C2H2-type domain-containing protein;Zinc finger protein pat-9): WBPaper00041122
- pbo-1: WBPaper00040129
- pcm-1: WBPaper00032321
- pcs-1: WBPaper00005281; WBPaper00024493
- pdf-1: WBPaper00035124
- pdf-2: WBPaper00035124
- pdi-3: WBPaper00005704
- pdr-1: WBPaper00026844
- peb-1: WBPaper00004526; WBPaper00024643; WBPaper00026629
- pen-2 (Gamma-secretase subunit pen-2): WBPaper00005374
- pes-4: WBPaper00001752
- pes-8: WBPaper00001752
- pfn-1 (Profilin-1): WBPaper00026958
- pfn-3: WBPaper00026958
- pgl-1: WBPaper00024251
- pgl-2: WBPaper00024251
- pgl-3 (Guanyl-specific ribonuclease pgl-3): WBPaper00024251
- pgp-1: WBPaper00001717
- pgp-12: WBPaper00024561; WBPaper00026805
- pgp-13: WBPaper00024561
- pgp-2: WBPaper00028970
- pgp-3: WBPaper00001717
- pgp-6: WBPaper00024561
- pgrn-1: WBPaper00038205
- pha-1: WBPaper00024215
- pha-4: WBPaper00002565; WBPaper00024980
- phaf-1: WBPaper00066888
- phb-1: WBPaper00035277
- phb-2: WBPaper00035277
- phf-5: WBPaper00005466
- phg-1: WBPaper00005230
- phip-1 (Sex-regulated protein janus-B): WBPaper00005634
- phy-3: WBPaper00005253
- phy-4: WBPaper00031524
- pig-1: WBPaper00027680
- pink-1: WBPaper00032949
- pkc-2: WBPaper00002733
- plx-1: WBPaper00005257; WBPaper00013415
- plx-2: WBPaper00006490
- pmr-1: WBPaper00024915
- pmt-1: WBPaper00038215
- png-1: WBPaper00035880
- pop-1: WBPaper00002998; WBPaper00029055
- pph-5: WBPaper00040142
- ppk-3: WBPaper00027709
- pps-1: WBPaper00027123
- pqbp-1.1: WBPaper00032449
- pqbp-1.2: WBPaper00024977
- prdx-2: WBPaper00006517; WBPaper00032399
- prg-1: WBPaper00031961; WBPaper00031962
- prmt-1: WBPaper00038379
- pros-1: WBPaper00029055; WBPaper00041965
- prx-1: WBPaper00004835
- prx-6 (Peroxisomal ATPase PEX1): WBPaper00004835
- pst-1: WBPaper00035477
- pst-2: WBPaper00035477
- ptc-3: WBPaper00037993
- ptp-3: WBPaper00005259
- ptp-5.1: WBPaper00033469
- ptr-4: WBPaper00062109
- puf-8: WBPaper00032448
- pvf-1: WBPaper00044133
- pxf-1: WBPaper00024891
- pxn-2 (Peroxidasin homolog pxn-2): WBPaper00037647
- pyp-1: WBPaper00031169
- pyr-1: WBPaper00031153
- qua-1: WBPaper00026763; WBPaper00027129
- R07B1.9: WBPaper00024505
- ral-1: WBPaper00038000
- rap-1 (Ras-related protein Rap-1): WBPaper00055340
- rbd-1: WBPaper00006468
- rbx-1 (RING-box protein 1): WBPaper00006218
- rcan-1: WBPaper00005829
- rcq-5: WBPaper00006268
- ref-2 (Zinc finger transcription factor ref-2): WBPaper00005355; WBPaper00029055
- rfl-1: WBPaper00033469
- rfp-1: WBPaper00006398
- rga-2 (Rho GTPase-activating protein 20): WBPaper00030733
- rgef-1: WBPaper00004727
- rgl-1: WBPaper00056741
- rgs-8.1: WBPaper00053550
- rhr-1: WBPaper00027209
- rhr-2: WBPaper00027209
- rhy-1: WBPaper00028496
- rib-1: WBPaper00050624
- rict-1: WBPaper00032966
- rme-8: WBPaper00004810
- rncs-1: WBPaper00032126
- rnf-5: WBPaper00024208; WBPaper00036136
- rnh-1.0: WBPaper00027023
- rnp-4 (RNA-binding protein rnp-4): WBPaper00006367
- rnp-8: WBPaper00033205
- rnt-1: WBPaper00005040; WBPaper00026860; WBPaper00029055; 1 more
- rol-6: WBPaper00001951; WBPaper00026926
- rrc-1: WBPaper00029289
- rsp-1: WBPaper00001821
- sad-1: WBPaper00004523
- sam-10: WBPaper00037849
- sams-1: WBPaper00038215
- sax-3: WBPaper00002997
- sca-1: WBPaper00004979
- scc-1 (Sister chromatid cohesion protein 1): WBPaper00005937
- scl-2 (SCP domain-containing protein): WBPaper00040808
- sdf-9: WBPaper00006015
- sdz-12: WBPaper00029055; WBPaper00035549
- sea-2 (Signal element on autosome protein 2): WBPaper00038300
- sel-1: WBPaper00002660
- sel-10: WBPaper00033469
- sem-4: WBPaper00053860
- sem-5: WBPaper00027119
- ser-7: WBPaper00006080
- set-1: WBPaper00005352
- set-2: WBPaper00032309
- set-25: WBPaper00055784
- set-26: WBPaper00040568
- set-32: WBPaper00055784
- set-9: WBPaper00040568
- shc-1: WBPaper00032241
- sid-1: WBPaper00005171
- sig-7 (Peptidyl-prolyl cis-trans isomerase sig-7): WBPaper00029387
- sin-3: WBPaper00029394
- sir-2.1: WBPaper00026947
- skn-1: WBPaper00006024
- skp-1 (mammalian SKIP (Ski interacting protein) homolog): WBPaper00005345
- skr-1: WBPaper00005128
- slcf-1: WBPaper00037741
- sli-1: WBPaper00041856
- slo-2: WBPaper00003795
- slr-2: WBPaper00031832
- sma-3: WBPaper00005567
- sma-5: WBPaper00025246
- sma-6: WBPaper00005021
- sma-9 (Transcription factor sma-9): WBPaper00006346
- smd-1 (S-adenosylmethionine decarboxylase beta chain): WBPaper00024333
- smf-1: WBPaper00035485
- smf-2 (NRAMP-like transporter smf-2): WBPaper00035485
- smf-3: WBPaper00035485
- smi-1: WBPaper00028478
- smo-1: WBPaper00024467
- smp-1: WBPaper00005258; WBPaper00013415
- smp-2: WBPaper00005258
- snap-29: WBPaper00005281; WBPaper00038394
- snf-11: WBPaper00024600
- snf-12: WBPaper00038424
- sng-1: WBPaper00039786
- snr-1: WBPaper00026926
- snx-1: WBPaper00035888
- soc-1: WBPaper00004943
- sod-5: WBPaper00032404
- somi-1: WBPaper00040280
- sop-2: WBPaper00005924
- sor-3: WBPaper00028988
- spd-2: WBPaper00013411
- spe-44: WBPaper00041071
- spl-1: WBPaper00005941
- spon-1: WBPaper00032007
- spp-5: WBPaper00066889
- spr-2: WBPaper00004474
- spr-3: WBPaper00005903
- spr-5: WBPaper00005564
- sqr-1 (G-protein coupled receptors family 1 profile domain-containing protein;Putative G-protein coupled receptor F59B2.13): WBPaper00002318; WBPaper00002319
- sqt-1: WBPaper00001951; WBPaper00002512; WBPaper00003774
- sqt-3: WBPaper00002512; WBPaper00027067
- sra-9: WBPaper00059670
- srd-1: WBPaper00004878
- srf-3: WBPaper00024246
- srgp-1: WBPaper00037900
- srp-2: WBPaper00006476
- srp-3: WBPaper00027205
- ssu-1: WBPaper00027189
- sta-1: WBPaper00027021; WBPaper00029055
- sta-2 (Signal transducer and activator of transcription b): WBPaper00038424
- stau-1: WBPaper00041771
- stip-1: WBPaper00029100
- stn-1: WBPaper00006127
- str-2: WBPaper00004878
- str-3: WBPaper00004878
- strm-1 (Sterol 4-C-methyltransferase strm-1): WBPaper00034639
- such-1: WBPaper00037671
- suf-1: WBPaper00002427
- sun-1: WBPaper00006526
- sup-26 (RRM domain-containing protein): WBPaper00037660
- sup-35: WBPaper00029055; WBPaper00033464
- sup-37: WBPaper00041001
- sup-9: WBPaper00006135
- sur-2: WBPaper00002286
- suro-1: WBPaper00037824
- sut-1: WBPaper00030773
- swan-1: WBPaper00028497
- swm-1: WBPaper00055797
- swsn-4: WBPaper00049661
- syd-1: WBPaper00005543
- T14B1.1: WBPaper00002319; WBPaper00027076
- T26E4.4: WBPaper00044857
- tat-1: WBPaper00037899
- tat-5: WBPaper00032240
- tax-2: WBPaper00002584
- tax-6: WBPaper00005483; WBPaper00024454
- tba-1: WBPaper00002176
- tba-2: WBPaper00001859
- tba-6: WBPaper00013115
- tbb-2 (Tubulin beta-2 chain): WBPaper00006305; WBPaper00027758
- tbc-18: WBPaper00025169
- tbc-2: WBPaper00034674
- tbg-1: WBPaper00028890
- tbh-1: WBPaper00062153
- tbx-2: WBPaper00006381; WBPaper00027631; WBPaper00028546
- ten-1: WBPaper00036313
- tlp-1 (Zinc finger protein tlp-1): WBPaper00005188; WBPaper00029055
- tmem-135 (Transmembrane protein 135 homolog): WBPaper00037872
- tni-1: WBPaper00006358; WBPaper00025009
- tni-3 (Troponin I 3): WBPaper00025009
- tni-4 (Troponin I 4): WBPaper00006358; WBPaper00025009
- tofu-6: WBPaper00028911
- tph-1: WBPaper00031671
- tpst-1: WBPaper00024673
- tra-1 (Sex-determining transformer protein 1): WBPaper00053702; WBPaper00060018
- tra-4: WBPaper00028554; WBPaper00029055
- trak-1: WBPaper00031987
- trd-1: WBPaper00036215; WBPaper00046112
- trr-1 (Transcription-associated protein 1): WBPaper00013412
- trx-1: WBPaper00026964; WBPaper00026991
- tsp-21: WBPaper00046810
- ttn-1: WBPaper00005546
- txdc-9: WBPaper00006406
- tyms-1 (Thymidylate synthase): WBPaper00026791; WBPaper00040804
- uba-1: WBPaper00027076; WBPaper00038444
- ubc-25: WBPaper00005882
- ubq-1: WBPaper00001535
- ubq-2: WBPaper00002284
- uev-1: WBPaper00037956
- ufd-2: WBPaper00024334
- uggt-1: WBPaper00027758; WBPaper00040397
- uggt-2: WBPaper00040397
- ulp-4: WBPaper00045692
- unc-1: WBPaper00003828
- unc-10: WBPaper00004891
- unc-103: WBPaper00005799
- unc-108: WBPaper00031470; WBPaper00031498
- unc-119: WBPaper00002306
- unc-2: WBPaper00006005
- unc-27: WBPaper00006358; WBPaper00025009; WBPaper00027335
- unc-3: WBPaper00032217
- unc-32: WBPaper00002318; WBPaper00004601
- unc-37: WBPaper00036225
- unc-39: WBPaper00024327; WBPaper00029055
- unc-4: WBPaper00006176; WBPaper00029055
- unc-44: WBPaper00050654
- unc-5: WBPaper00035457
- unc-51: WBPaper00002050
- unc-53: WBPaper00005353; WBPaper00032514
- unc-54: WBPaper00005281; WBPaper00026926
- unc-55: WBPaper00003317
- unc-59: WBPaper00006087; WBPaper00058988
- unc-6: WBPaper00053702
- unc-60: WBPaper00005168; WBPaper00005824
- unc-61: WBPaper00006087
- unc-62: WBPaper00035102; WBPaper00042092
- unc-68: WBPaper00005595
- unc-7: WBPaper00033138
- unc-71: WBPaper00002626
- unc-75: WBPaper00006029
- unc-83: WBPaper00005053
- unc-84: WBPaper00005172
- unc-85: WBPaper00031891
- unc-86: WBPaper00001357
- unc-96: WBPaper00027703
- unc-97: WBPaper00003361
- unc-98: WBPaper00005938; WBPaper00029055
- upb-1: WBPaper00037116
- vab-19: WBPaper00006290
- vab-23: WBPaper00040292
- vab-3: WBPaper00029055; WBPaper00031561
- vab-7: WBPaper00002462; WBPaper00005153; WBPaper00029055
- vbh-1: WBPaper00041165
- vem-1: WBPaper00024484
- ver-1: WBPaper00005430
- vha-17: WBPaper00026591
- vha-5: WBPaper00028924
- vha-6: WBPaper00004601; WBPaper00004842
- vha-7: WBPaper00004601
- vha-8: WBPaper00006007; WBPaper00027625
- vhp-1: WBPaper00024218
- vig-1: WBPaper00032200
- vms-1: WBPaper00037927
- vps-18: WBPaper00032272
- vps-32.1: WBPaper00033139
- vps-34: WBPaper00005216
- vps-35: WBPaper00027192
- vrk-1: WBPaper00035100
- wdr-5.1: WBPaper00032309
- wee-1.3: WBPaper00005504
- wrn-1: WBPaper00024206
- wrt-10: WBPaper00026629; WBPaper00028754
- wts-1: WBPaper00034726
- xbp-1: WBPaper00024285; WBPaper00029055
- xbx-9: WBPaper00053550
- xnp-1: WBPaper00024322; WBPaper00024692
- xpf-1: WBPaper00024359
- Y41C4A.11: WBPaper00044857
- Y41D4B.25: WBPaper00004927
- Y43C5A.3 (FIP (Fungus-Induced Protein) Related): WBPaper00044857
- zag-1: WBPaper00006104; WBPaper00029055
- ZC204.12: WBPaper00027683
- zip-10: WBPaper00029055; WBPaper00029226
- ZK795.3: WBPaper00025169
- zmp-1: WBPaper00004481
- ztf-1: WBPaper00027683
- ztf-16: WBPaper00035549
- ztf-2: WBPaper00027683
- zyg-8: WBPaper00041513

Genes expressed at this stage: WBPaper00000873 (4):
- cal-5 (EF-hand domain-containing protein)
- gyg-1 (Glycogenin-1)
- pnk-4 (4'-phosphopantetheine phosphatase)
- spp-14 (Saposin B-type domain-containing protein)

Genes expressed at this stage: WBPaper00002318 (14):
- B0303.11 (Solute carrier family 12 protein B0303.11)
- R08D7.5 (putative calcium-binding protein R08D7.5)
- tkr-1 (putative G-protein coupled receptor tkr-1)
- F54C9.9 (Protein KRI1 homolog)
- magu-4 (PDZ domain-containing protein)
- ikke-1 (Inhibitor of nuclear factor kappa-B kinase epsilon subunit homolog 1)
- cls-3 (Protein CLASP-3)
- arrd-15 (Arrestin C-terminal-like domain-containing protein;Arrestin domain-containing protein 15)
- bre-3 (Beta-1,4-mannosyltransferase bre-3)
- ufc-1 (Ubiquitin-fold modifier-conjugating enzyme 1)
- ZK643.5 (uncharacterized protein)
- asna-1 (ATPase asna-1)
- rpia-1 (Probable-ribose 5-phosphate isomerase)
- dhrr-1 (G_PROTEIN_RECEP_F2_4 domain-containing protein)

Genes expressed at this stage: WBPaper00002319 (9):
aex-2, B0272.3, B0272.4, F49E2.5, F59B10.3, F59B2.11, F59B2.12, rab-6.1, ZK899.2

Genes expressed at this stage: WBPaper00002373 (4):
- cpr-3 (Cathepsin B-like cysteine proteinase 3)
- cpr-4 (Cathepsin B-like cysteine proteinase 4)
- cpr-5 (Cathepsin B-like cysteine proteinase 5)
- cpr-6 (Cathepsin B-like cysteine proteinase 6)

Genes expressed at this stage: WBPaper00003717 (5):
- wrt-3 (Warthog protein 3)
- grd-1 (Ground-like domain-containing protein)
- wrt-5 (Warthog protein 5)
- wrt-6 (Warthog protein 6 N-product)
- wrt-2 (WaRThog (hedgehog-like family))

Genes expressed at this stage: WBPaper00004623 (12):
- ins-2 (putative insulin-like peptide beta-type 2)
- ins-8 (INSulin related)
- ins-22 (putative insulin-like peptide alpha-type 2)
- ins-7 (Insulin-like peptide 7;putative insulin-like peptide beta-type 4)
- ins-5 (Putative insulin-like peptide beta-type 6)
- ins-21 (putative insulin-like peptide alpha-type 1)
- ins-3 (putative insulin-like peptide beta-type 3)
- ins-1 (Insulin-like peptide INSL5)
- ins-4 (putative insulin-like peptide beta-type 1)
- ins-11 (B-chain-like peptide)
- ins-23 (putative insulin-like peptide alpha-type 3)
- ins-9 (INSulin related)

Genes expressed at this stage: WBPaper00005281 (172):
nhr-1, F41C3.2, glna-1, K12B6.4, dmd-8, kin-31, hid-1, mrp-5, meg-3, clec-73, toca-2, nhr-131, btbd-10, casc-3, F44B9.5, str-112, aars-2, W05F2.4, pqn-75, tag-250, spk-1, vps-13A, C29H12.6, aco-1, wnk-1,
suco-1, iars-1, lys-8, snrp-200, scrm-3, B0495.9, pcyt-2.2, svh-2, mcm-2, asp-3, F38B6.4, bath-44, oga-1, C14A4.12, C46F11.5, nud-2, ifg-1, W01G7.4, ajm-1, pir-2, Y116A8C.33, F44B9.2, pccb-1, dnpp-1, rpl-5,
ZK262.2, F44A2.5, T05C3.2, ubc-23, cpg-1, rskd-1, kcnl-2, F26A3.5, acs-19, rbc-1, smg-4, F45D11.14, adt-1, set-17, B0034.1, F47B8.3, ain-1, gei-18, attf-5, hcp-3, rsks-1, shl-1, rpn-2, lonp-2, rplp-2.2,
M03C11.3, sdpn-1, tmem-184, ztf-11, prx-19, pqn-8, nhx-2, rpl-10L, Y70G10A.3, R13H4.5, dhs-31, Y105C5B.19, slc-9B.1, ipla-7, ndub-5, Y11D7A.8, nhr-79, rabi-1, F10E7.9, aldo-2, ZK813.3, asps-1, Y105C5A.15, K08C7.4, pycr-4,
arrd-6, igdb-2, meg-4, R12E2.7, F41C3.8, Y61A9LA.1, acs-11, flp-17, sel-2, Y6B3B.1, glb-6, vps-45, anmt-2, nhr-168, bath-38, ogdh-1, pac-1, nsun-1, fbxa-128, mdt-28, col-180, pqn-35, F53B3.3, hpo-10, pfas-1,
M70.5, F46C5.6, mmad-1, glo-4, hgap-2, ZC123.1, R09A8.5, zfp-1, B0336.7, pfk-1.1, B0285.6, C17G10.1, sre-51, C04F5.8, clec-78, ptr-8, bbs-5, memb-1, B0495.7, eng-1, glt-6, F13H8.2, slcr-46.1, pqn-21, pinn-4,
phlp-2, cdh-10, Y77E11A.12, ngat-1, math-42, lron-5, clec-166, F54C9.7, R12C12.6, F32A11.5, rgs-3, gmeb-2, nhr-66, hlb-1, T01H3.3, F57C9.4, esyt-2, Y18D10A.23, pef-1, rga-3, W05B10.4, F01F1.2

Genes expressed at this stage: WBPaper00005281; WBPaper00029055 (4):
- ceh-88 (Homeobox domain-containing protein)
- F57A8.1 (Protein TSSC4)
- hrpc-1 (RRM domain-containing protein)
- ztf-18 (C2H2-type domain-containing protein)

Genes expressed at this stage: WBPaper00005754 (5):
- far-3 (Fatty-acid and retinol-binding protein 1)
- far-2 (Fatty-acid and retinol-binding protein 2)
- far-1 (Fatty-acid and retinol-binding protein 1)
- far-6 (Fatty-acid and retinol-binding protein 1)
- far-5 (Fatty-acid and retinol-binding protein 1)

Genes expressed at this stage: WBPaper00005825; WBPaper00032329 (5):
- mir-46 (ncRNA)
- mir-47 (ncRNA)
- mir-231 (ncRNA)
- mir-230 (ncRNA)
- mir-2 (ncRNA)

Genes expressed at this stage: WBPaper00005825; WBPaper00042278 (15):
mir-239.1 mir-239.2 mir-248 mir-49 mir-50 mir-58.1 mir-62 mir-66 mir-67 mir-70 mir-73 mir-74 mir-77 mir-86 mir-87

Genes expressed at this stage: WBPaper00005825; WBPaper00032329; WBPaper00042278 (18):
- mir-82 (miscRNA)
- mir-235 (ncRNA)
- mir-75 (miscRNA)
- mir-243 (ncRNA)
- mir-83 (ncRNA)
- mir-232 (ncRNA)
- mir-244 (ncRNA)
- mir-63 (ncRNA)
- mir-242 (ncRNA)
- mir-79 (ncRNA)
- mir-81 (ncRNA)
- mir-90 (ncRNA)
- mir-250 (ncRNA)
- mir-252 (ncRNA)
- mir-234 (ncRNA)
- mir-76 (ncRNA)
- mir-251 (ncRNA)
- mir-72 (ncRNA)

Genes expressed at this stage: WBPaper00024175 (4):
- bbs-1 (BBSome complex member BBS1)
- bbs-2 (BBSome complex member bbs-2)
- bbs-8 (Tetratricopeptide repeat protein 8)
- osm-12 (BBSome complex member bbs-7)

Genes expressed at this stage: WBPaper00024590 (5):
ifb-2, ifc-1, ifd-1, ifd-2, ifp-1

Genes expressed at this stage: WBPaper00026629 (4):
- lpr-4 (Lipocalin domain-containing protein)
- lpr-5 (Lipocalin domain-containing protein)
- T27A10.6 (uncharacterized protein)
- rips-1 (Methyltransferase domain-containing protein)

Genes expressed at this stage: WBPaper00026763 (5):
mlt-10, mlt-11, mlt-8, mlt-9, xrn-2

Genes expressed at this stage: WBPaper00027076 (7):
nhr-4, ccr-4, dpy-2, nhr-17, unc-129, C35E7.4, sma-1

Genes expressed at this stage: WBPaper00027683; WBPaper00029055 (9):
- sptf-3 (Specificity protein transcription factor 3)
- pqm-1 (Zinc finger transcription factor pqm-1)
- nhr-43 (Nuclear hormone receptor family member nhr-43)
- ztf-3 (C2H2-type domain-containing protein)
- hmg-1.1 (HMG box domain-containing protein)
- ztf-8 (C2H2-type domain-containing protein)
- nhr-35 (Nuclear hormone receptor family member nhr-35)
- hmg-6 (HMG box domain-containing protein)
- ztf-6 (Zinc finger protein ztf-6)

Genes expressed at this stage: WBPaper00027758 (11):
acer-1, pdi-2, akap-1, lea-1, gpd-2, eef-2, T12G3.6, aco-2, col-178, hsp-3, F31D4.2

Genes expressed at this stage: WBPaper00028754 (17):
gpn-1, grd-10, grd-12, grd-13, grd-14, grd-7, grl-10, grl-15, grl-17, grl-21, grl-29, grl-4, grl-7, grl-8, grl-9, hog-1, wrt-9

Genes expressed at this stage: WBPaper00028908 (4):
nex-4, nex-1, nex-3, nex-2

Genes expressed at this stage: WBPaper00029055 (241):
nhr-44, nhr-226, dmd-5, php-3, fan-1, ccch-2, nhr-179, nhr-52, zip-7, med-1, T07D10.3, aptf-1, nhr-63, mls-2, nhr-71, nurf-1, ceh-87, oma-2, ceh-75, dhhc-10, npax-3, unc-42, nhr-15, sma-4, T08B2.11,
ZK177.3, H16D19.3, nhr-65, nhr-123, nhr-237, F29A7.6, K09H9.7, rbm-26, nhr-37, pie-1, ceh-39, tbx-8, cdkr-3, nhr-150, nhr-213, cebp-1, dve-1, ZK550.6, ceh-1, K12H6.12, rnf-113, atf-8, hmg-5, hmg-4, C33A12.3,
xpo-7, dnj-11, dmd-7, npax-4, nhr-178, phyh-1, crh-1, hmbx-1, nhr-73, nhr-214, ceh-20, tbx-39, eyg-1, ceh-100, nhr-165, ZK512.4, bgnt-1.8, ekl-4, ceh-12, lpd-2, zfh-2, rcat-1, R07G3.8, ceh-63, nhr-132,
ceh-79, lin-48, nhr-113, dsc-1, ceh-9, lim-4, T27A8.2, ceh-31, mrpl-18, mex-5, nhr-166, slc-46A, ceh-18, xnd-1, C27D8.4, npax-1, ceh-14, ceh-85, ztf-31, spe-21, duxl-1, mam-8, nhr-62, nhr-47, ceh-5,
sprp-4, cey-2, ceh-49, dxbp-1, nhr-260, nhr-183, nhr-90, vab-15, dac-1, ceh-24, tsct-1, ceh-81, xbx-1, dhhc-12, C33E10.10, atf-6, flwr-1, ceh-62, mls-1, nhr-137, hmg-20, nhr-56, aptf-3, zip-5, F27D4.4,
nhr-176, attf-6, tab-1, nhr-196, C46E10.8, mrpl-40, ztf-22, F10C2.7, ceh-23, jmjd-2, dmd-9, ceh-43, mnm-2, ceh-60, mec-3, nhr-42, ceh-17, atg-4.1, trap-2, F49C12.6, nhr-271, Y116A8C.19, ztf-25, F13C5.2, mab-9,
secs-1, nhr-187, T07F8.4, F26A3.7, nhr-148, Y116A8C.20, F58G1.2, dyla-1, nhr-108, rpa-2, B0554.5, znf-782, lim-6, nhr-57, lim-7, blos-1, nhr-58, cebp-2, nhr-258, fkh-2, ceh-41, nhr-18, smr-1, dmd-4, srx-41,
F27D4.6, nhr-3, nhr-105, ccm-3, sptf-2, endu-1, dct-13, ceh-93, nhr-119, nhr-181, snpc-1.3, ceh-48, nhr-180, npax-2, math-35, pole-3, ceh-91, atf-2, ceh-44, nhr-228, ceh-33, lsy-27, ceh-58, ceh-19, dhhc-11,
svh-5, ceh-90, nhr-152, W05H12.1, moe-3, ceh-83, ceh-27, efl-2, sex-1, T28H11.8, ceh-7, nhr-28, ccch-3, ceh-74, W08E12.7, irx-1, gei-3, ceh-45, ldb-1, zfp-2, rpn-13, ceh-21, Y5F2A.4, ess-2, prx-11,
C08G9.2, ceh-82, tbx-37, aptf-4, F54F2.9, nhr-51, rop-1, dhhc-14, mgl-2, nhr-133, ceh-57, cey-3, nhr-68, ceh-32, unc-30, dmd-10

Genes expressed at this stage: WBPaper00029386 (5):
- ubxn-3 (UBX domain-containing protein 3)
- ubxn-2 (SEP domain-containing protein;UBX domain-containing protein;UBX domain-containing protein 2)
- ubxn-4 (UBX domain-containing protein 4)
- ubxn-1 (UBX domain-containing protein 1)
- ubxn-6 (UBX domain-containing protein 6)

Genes expressed at this stage: WBPaper00030867 (4):
hex-1, hex-2, hex-3, hex-5

Genes expressed at this stage: WBPaper00031003 (26):
F21H7.3 tag-278 aakg-3 anmt-3 pho-14 ndx-1 K09A9.6 T04A6.1 pqn-24 sgcb-1 set-18 Y97E10AR.2 F09B9.4 fbxa-64 ZK792.7 mlc-1 D2007.1 sri-19 C18B2.3 R04B5.5 T12D8.9 zig-7 tag-348 mig-17 madd-3
sgca-1

Genes expressed at this stage: WBPaper00031066 (12):
- glb-1 (Globin-like protein)
- glb-11 (GLoBin related)
- glb-12 (GLOBIN domain-containing protein)
- glb-18 (Globin domain-containing protein)
- glb-2 (GLOBIN domain-containing protein)
- glb-20 (GLOBIN domain-containing protein)
- glb-23 (Globin domain-containing protein)
- glb-24 (Globin domain-containing protein)
- glb-26 (Globin-like protein 26)
- glb-27 (Globin domain-containing protein)
- glb-4 (GLOBIN domain-containing protein)
- glb-8 (Globin domain-containing protein)

Genes expressed at this stage: WBPaper00032329; WBPaper00042278 (9):
- mir-265 (ncRNA)
- mir-41 (ncRNA)
- mir-268 (ncRNA)
- mir-266 (ncRNA)
- mir-255 (ncRNA)
- mir-270 (ncRNA)
- mir-245 (ncRNA)
- mir-35 (ncRNA)
- mir-259 (ncRNA)

Genes expressed at this stage: WBPaper00032329 (16):
- mir-240 (ncRNA)
- mir-355 (ncRNA)
- mir-357 (ncRNA)
- mir-358 (ncRNA)
- mir-359 (ncRNA)
- mir-360 (ncRNA)
- mir-392 (ncRNA)
- mir-59 (ncRNA)
- mir-784 (ncRNA)
- mir-785 (ncRNA)
- mir-786 (ncRNA)
- mir-788 (ncRNA)
- mir-793 (ncRNA)
- mir-794 (ncRNA)
- mir-797 (ncRNA)
- mir-85 (ncRNA)

Genes expressed at this stage: WBPaper00034649 (5):
- gnrr-1 (G-protein coupled receptors family 1 profile domain-containing protein)
- C29F5.1 (START domain-containing protein)
- ctsa-1.2 (Serine carboxypeptidase ctsa-1.2)
- K08B12.1 (Fungal lipase-type domain-containing protein)
- F58H1.2 (uncharacterized protein)

Genes expressed at this stage: WBPaper00036257 (4):
- nhr-209 (Nuclear hormone receptor family member nhr-209)
- nhr-154 (Nuclear hormone receptor family member nhr-154)
- nhr-136 (Nuclear hormone receptor family member nhr-136;Nuclear receptor domain-containing protein)
- nhr-153 (Nuclear hormone receptor family member nhr-153)

Genes expressed at this stage: WBPaper00037599 (5):
- cah-1 (Alpha-carbonic anhydrase domain-containing protein;Putative carbonic anhydrase-like protein 1)
- cah-2 (Putative carbonic anhydrase-like protein 2)
- cah-3 (Putative carbonic anhydrase 3)
- cah-5 (Putative carbonic anhydrase 5)
- cah-6 (Carbonic anhydrase)

Genes expressed at this stage: WBPaper00039866 (12):
- dyf-17 (Verprolin)
- tmem-17 (transmembrane 17 domain-containing protein)
- clip-1 (CAP-Gly domain-containing linker protein 1 homolog)
- dyf-18 (Protein kinase domain-containing protein)
- nssp-59 (Protein quiver)
- mks-3 (Meckelin)
- F10E9.1 (uncharacterized protein)
- F58E6.11 (uncharacterized protein)
- oac-59 (Acyl_transf_3 domain-containing protein)
- Y53G8AM.4 (RING-type domain-containing protein)
- F55A4.3 (Stress-associated endoplasmic reticulum protein)
- tmem-231 (Transmembrane protein 231)

Genes expressed at this stage: WBPaper00040962 (6):
clp-1, clp-2, clp-4, clp-6, clp-7, tra-3

Genes expressed at this stage: WBPaper00041208 (6):
- mut-15 (MUTator)
- mut-14 (RNA helicase)
- rde-3 (PAP-associated domain-containing protein)
- mut-7 (Exonuclease mut-7)
- rde-2 (CABIT domain-containing protein;SH2 domain-containing protein)
- mut-16 (MUTator)

Genes expressed at this stage: WBPaper00042278 (18):
mir-246 mir-253 mir-254 mir-256 mir-257 mir-260 mir-261 mir-262 mir-264 mir-267 mir-269 mir-271 mir-272 mir-37 mir-38 mir-39 mir-40 mir-78

Genes expressed at this stage: WBPaper00051453 (4):
sra-36 flp-18 avr-15 itr-1
